Organism: Caenorhabditis elegans
Source: WormCat

Genes (14):
che-13, che-2, dyf-1, dyf-11, dyf-13, dyf-3, dyf-6, ift-20, ift-74, ift-81, ifta-2, osm-1, osm-5, osm-6

Category: Cilia: IFT-B
